# mitochondrial tRNA methylation

Organism: Candida albicans SC5314
Source: Gene Ontology annotations
Aspect: biological process
Evidence codes: IBA biological aspect of ancestor

The posttranscriptional addition of methyl groups to specific residues in a mitochondrial tRNA molecule.

Genes annotated directly (1):
- CAALFM_C403730CA (tRNA (guanine) methyltransferase): involved in, IBA

Identifier: GO:0070901
Parent terms: is a tRNA methylation; is a mitochondrial tRNA modification
